# neurodevelopmental disorder with dysmorphic facies, brain anomalies, and seizures

Organism: Homo sapiens
Source: Alliance of Genome Resources disease annotations
Evidence codes: IAGP association of genotype and phenotype

An autosomal recessive intellectual developmental disorder characterized by microcephaly, impaired intellectual development, seizures, brain abnormalities seen on MRI, and variable dysmorphic facial features that has material basis in homozygous or compound heterozygous mutation in the GTF3C3 gene on chromosome 2q33.

Associated genes (1):
- GTF3C3 (general transcription factor IIIC subunit 3): implicated, IAGP

Identifier: DOID:0070810
Synonyms: NEDFBS
Parent terms: is a autosomal recessive intellectual developmental disorder; is a microcephaly; is a Facies
